# abnormal behavioral response to light

Organism: Rattus norvegicus
Source: Rat Genome Database, Mammalian Phenotype annotations

unexpected change in the activity of an organism (in terms of movement, outward responses) as a result of a light stimulus, electromagnetic radiation of wavelengths classified as infrared, visible or ultraviolet light

Genes whose perturbation gives this phenotype (1):
- Pax6 (paired box 6): PMID:21203536

Identifier: MP:0011275
Synonyms: abnormal behavioural response to light
Parent terms: is a abnormal behavior
